Organism: Homo sapiens
Source: Harmonizome dataset GO Biological Process Annotations
Set type: biological process
Association: gene-biological process associations from curated gene annotations
Measurement: association by literature curation

Genes (8):
BTN2A2, CASP3, CD274, FOXP3, LRRC32, PDCD1LG2, PRNP, RC3H1

Set: negative regulation of activated t cell proliferation
Any process that stops, prevents or reduces the rate or extent of activated T cell proliferation. (Gene Ontology, GO_0046007)
Link: http://amigo.geneontology.org/amigo/term/GO:0046007
